Organism: Homo sapiens
Source: Enrichr library Virus-Host PPI P-HIPSTer 2020
Set type: human proteins that interact, or are predicted to interact, with a virus or viral protein
Resource: http://phipster.org/

Genes (17):
- ATM (ATM serine/threonine kinase)
- ARHGEF4 (Rho guanine nucleotide exchange factor 4)
- SUMO2 (small ubiquitin like modifier 2)
- YWHAB (tyrosine 3-monooxygenase/tryptophan 5-monooxygenase activation protein beta)
- SRC (SRC proto-oncogene, non-receptor tyrosine kinase)
- YWHAZ (tyrosine 3-monooxygenase/tryptophan 5-monooxygenase activation protein zeta)
- STAT1 (signal transducer and activator of transcription 1)
- YWHAQ (tyrosine 3-monooxygenase/tryptophan 5-monooxygenase activation protein theta)
- STAT3 (signal transducer and activator of transcription 3)
- YWHAG (tyrosine 3-monooxygenase/tryptophan 5-monooxygenase activation protein gamma)
- NPM1 (nucleophosmin 1)
- FN1 (fibronectin 1)
- SFN (stratifin)
- YWHAE (tyrosine 3-monooxygenase/tryptophan 5-monooxygenase activation protein epsilon)
- YWHAH (tyrosine 3-monooxygenase/tryptophan 5-monooxygenase activation protein eta)
- BAG3 (BAG cochaperone 3)
- GRB2 (growth factor receptor bound protein 2)

Gene list: Human enterovirus C117 2A
